Phenotype: abnormal ophthalmic artery origin
Species: Mus musculus
Database: Mouse Genome Informatics, Mammalian Phenotype annotations of single-gene genotypes
Description: any anomaly in the position from which the opthalmic artery arises
Identifier: MP:0020490
Parent terms: is a abnormal ophthalmic artery morphology

Genes whose perturbation gives this phenotype (1):
- Gas2l2 (growth arrest-specific 2 like 2): Gas2l2<tm1a(KOMP)Wtsi>/Gas2l2<tm1a(KOMP)Wtsi>
